Set: Prdm5
Species: Mus musculus (genes given as human orthologs)
Database: Harmonizome dataset JASPAR Predicted Mouse Transcription Factor Targets 2025
Description: PR domain containing 5. The protein encoded by this gene is a transcription factor of the PR-domain protein family. It contains a PR-domain and multiple zinc finger motifs. Transcription factors of the PR-domain family are known to be involved in cell differentiation and tumorigenesis. [provided by RefSeq, Jul 2008] (NCBI Entrez Gene Database, 11107)
Link: https://ncbi.nlm.nih.gov/gene/70779
Set type: transcription factor
Association: target gene-transcription factor associations predicted using known transcription factor binding site motifs
Measurement: association by computational motif search

Genes (2500):
SYCP3, VN1R5, PRAMEF7, ZNF34, COIL, DEFA6, MYO1E, PRL, SPIN2B, H2AL3, MRGPRX1, FBXW12, KLK1, S100A9, EIF1AY, KRTAP4-5, CLDN34, HEMGN, MICA, MKS1, SLC5A2, ICMT, OR5B3, INIP, OR8G5,
MSANTD5, ZNF429, OR4C15, OR5AU1, OR5P2, CD209, TNK2, CDC5L, PRRC2B, CDX4, OR8K3, LOC107987479, PRSS2, CYP3A5, TRIM5, IFI44, FAM9B, KLRB1, OR14C36, DDX59-AS1, LILRB5, SSX4B, SPOP, POTEA, IFNA7,
NLRP4, OR2AG2, OAS1, KRT33A, DIP2B, HSPA1B, SPATA31F1, KLRC1, OR4A16, SERPINA1, SULT2A1, TSPAN6, TAS2R14, MAGEA10, MB, NXPE2, COL17A1, APOL3, CES2, SERPINA3, TCP10L, HSD3B1, GAB3, TCL1B, LY6S,
H4C15, TMT1A, CSTA, SERPINB9, RDH16, KRTAP4-3, MAGEB6, OR4S2, H2BC13, GAPDH, CD300LF, NAT8, RBM12B, OR52E6, OR7G1, OR5T2, KCNK3, BLMH, FPR2, OR2A1, GZMB, CACNG7, SEMG2, DHX34, MUL1,
CACNG8, REG1B, FAM177A1, VN1R4, GKN1, GML, SIRPB1, UXT, TAS2R10, ERMARD, CYP4F8, SYNGAP1, HIF1A, BTN2A2, GALNT18, RBMY1D, RNASE3, ALYREF, ZNF845, GAP43, RESP18, TCEAL6, SBK3, SERPINB1, BGLAP,
SLFN11, CERS6, ACOT9, ACOD1, TYROBP, TEX13B, SLC22A9, SENP2, CES3, SLC4A9, UGT1A7, FAM3A, CLEC2D, MIPEP, SCO2, CD200R1, SHISAL1, INS, GABBR1, OR10A3, SPDYE21, TELO2, SIAH1, KCNJ5, GDNF,
UNCX, RTL8C, CDC14A, BCL2A1, PSME2, SERPINB6, OR2A5, DYNLT2, OR9I1, OR2H1, DTWD1, FAM227B, OR14A2, C1R, ZNF724, PTGES2, AUTS2, CELF4, SELENOP, GUCA2B, DGKD, PGLYRP4, ANG, CEACAM19, HNF1A,
CYP4F12, CCL21, NR2E3, TMEM225, EFHD2, FHAD1, OR52N2, IFIT3, PKMYT1, IKBKG, PDZD2, KRT9, SLC60A2, CLEC4C, PTPMT1, LMNB2, NLRP9, TCEAL7, PLCH2, ZSWIM3, PPP4R3C, PEPD, THEM6, KLHL18, AIFM2,
PTAFR, OR10Q1, SCARF2, DDX56, OR56B4, HOXB13, CCDC152, BCL10, HDGFL1, LYPD3, IL17F, ENTPD8, SEC61G, ZNF775, SLC38A1, IKZF4, ADAMTS6, CHIA, ZNF233, ADAT3, NEDD9, SELENBP1, SEC14L2, ABRA, FEM1C,
GSTM1, OR7E24, IQGAP1, LRRN3, PRDM16, RIPK2, FOXR2, MORC2, TMEM40, ADGRB1, THOC2, OR10AG1, RTP3, CSTB, PPP1R2B, ANGPTL7, DESI2, DCTPP1, KRTAP10-11, GOLT1A, SLAMF8, MATCAP2, GHRL, SLC25A15, KISS1,
LY6L, HNRNPA0, TAAR8, ZNF580, FAM90A19, FAM135B, PABPC3, BEX2, DEFB105B, TRIM62, ZG16B, HOXC6, CDH19, EMP3, KRT36, CLEC10A, KRT34, LRIG3, FRAT1, CCDC125, RAB8B, MYMK, LEPROT, ERICH5, TMTC2,
CD1D, LRRC37A2, MAGEB5, TSPYL2, SDR42E2, ACOT8, RETNLB, CCL23, LIN7A, CX3CL1, HABP2, CHRDL2, KDM4D, OR2T7, PITRM1, UFSP1, KIF9, GRWD1, DHRS7, LMBRD2, CCR6, TCEA2, PURB, OR8G3, RTN4,
B3GNT6, SFTPC, SLFN12L, ZNF274, METAP2, DYDC1, CST11, TMEM45A, MYCN, KCNG4, PNMA6F, TRHDE, TALDO1, UCN2, MRPL13, GJB1, LIF, PRRT1, FAM229B, TUBE1, NTAN1, TINAGL1, MINAR1, ARR3, UCMA,
SLCO1A2, ZBTB47, SPACA5, NPY5R, KLK13, PPIP5K1, PHF11, ALOX12B, NIPSNAP1, KBTBD7, DLC1, RNF215, AKR1B10, TRO, PCDHB4, H2BC4, CES1, WASHC3, MOSMO, PRR23B, PRPS1L1, OR11H4, EPCAM, CEP55, NGB,
TCF20, OR5AL1, RBMS1, OR1A2, DPAGT1, DKK3, SLC9C1, PNKD, KRT6C, ELF4, LBX1, CLCC1, HMGCLL1, SH3KBP1, GBP6, B2M, NCF1, OR4F17, OR51F1, CLPS, DPH3, OR52N4, MAPK8IP3, PHGDH, BRSK1,
ARC, CALM3, SLC6A20, CSF2RB, DEFB118, RPS6KB2, PHOX2A, ERICH4, CHEK2, TUSC1, TBX19, CYP4F2, SDAD1, TMIGD1, SORCS3, KCNA5, SLTM, SPAG8, PYY, MRPL40, STMN4, TTLL12, SARDH, OBP2B, TEKT5,
ADAM30, STARD3, NHLH1, RUNX2, CLN6, IQSEC3, PRR29, GAL3ST3, CILP2, KRT32, MTHFSD, IFIT1B, CDH26, DYNLRB2, SMAD5, SCN10A, RPS6KC1, IDH3B, SCUBE1, NUP37, KRT12, RABGAP1, ABCB1, BPIFA1, LRPAP1,
BRCC3, APOE, BTLA, OR4B1, SPZ1, NEGR1, UNC93A, SRCIN1, ETF1, ESS2, CLSTN1, SAPCD1, PTGES3L, LRIG2, SLC25A23, AREG, PFKL, KCNJ9, IL15RA, C1QTNF5, CATSPERG, SSBP2, KRT35, POLR2I, OR52W1,
BICRAL, OR2L13, CBX4, PIRT, GPC6, OR10G9, PARP14, EVA1A, HRK, NRTN, IGSF6, TSPAN7, KRT27, KRTAP13-3, R3HDML, RTN1, MAPK9, RSPH9, PRPH2, GPR82, UBQLN2, CREB3L4, BASP1, LOC112694756, CTNND1,
MAGED2, FAT3, KRTAP11-1, TARP, LRRK2, NNT, HEATR4, TMEM236, ABHD18, TFPI, HCAR1, MRPL20, CXCL3, OR4C6, CEBPG, SYNM, SLC7A8, ANKRD1, PMEPA1, SAXO1, RAI14, KAZALD1, AGRP, SPINT4, DPEP2,
VPS37D, S100A2, OR4D2, EPSTI1, LPCAT2, RRP1B, PRDM6, MRC1, PDE2A, FBXL15, OR51G1, ZKSCAN1, NUDT16, TLX1, B3GALNT1, IL22RA2, LARP7, PRKCSH, TMEM252, HEY2, RBM8A, DLX1, CD151, ADRM1, LRP12,
CCL27, RPL10L, TUBB4A, STAU2, PTP4A3, SRSF9, IFT52, PM20D1, GPR152, SOD1, MEIOSIN, TRPC4, MRGPRF, SLCO6A1, KPRP, RLBP1, PTPN4, ORMDL3, LTC4S, TCF21, NEFH, CRLF3, SPAM1, SLC51B, MMP12,
OR5AN1, PPP1R14D, ARMCX5, UBR1, GPRASP1, DDX52, NGF, ACOT1, C1QTNF1, C1S, CWH43, PDE4D, KLK14, PPT1, KHDC1L, SOS1, EEF1G, LGALS4, ANKS1A, ACTRT1, BCL11B, GJB3, GPCPD1, ROBO3, SFTPA2,
YLPM1, WDR82, OR2B11, AOC1, OSBPL9, UBASH3B, SCARB2, EXOC7, TMEM74, PHC1, SLC35B3, FCAMR, EIF3J, ZNF780A, PROP1, OR2AK2, RAMAC, DNAJB6, RHCG, CNGA2, FMNL3, SPI1, OR8B12, PARP3, PKD2L1,
PSMC3, ACAA1, CFAP68, LIX1L, SLC37A2, GADD45B, RBM15, USP25, FLRT2, ABT1, MFN1, NKAPL, MYH7B, RNASE1, ALG9, SP8, PCDHB5, RSPH3, MEIG1, CWC15, PDPK1, GBP2, MFAP1, REXO2, DEFB132,
ANAPC15, TSPO2, IDI2, KANK1, ANO6, SULT2B1, EDC4, BIRC6, CST3, ITGB5, RANBP3, MYO1G, MAP1LC3A, MIEN1, TYMS, ATG4A, CELF3, SMIM23, TNF, TMEM179, RNPEP, CMYA5, HEXA, TXNRD1, ACE,
OR4D6, PRLH, PCDH9, DOK1, SATB2, EFCAB12, LRRC23, FAM219A, TK2, CCDC83, RNF19A, SALL1, FUT1, RNASE12, SGK3, FOXB2, GRM5, JPH2, PCDH11Y, BATF2, ATP2B4, ERFE, AGTR1, CAMSAP1, MDGA1,
PVALB, OR3A1, CD72, CATSPERE, FAM229A, TSSK3, HTRA3, SNX11, RORA, WBP2, TFDP1, EXPH5, EPX, SMIM35, RNF213, SNX20, PRG2, GDPD3, GAS2L2, CISH, LCE5A, ZC3H4, PTPRB, SLC22A5, MRFAP1L1,
NF1, COX6B2, DHDH, CD63, SGPL1, TBCA, PLAC9, TRIM23, COL8A2, MS4A6A, ARHGAP4, PRNP, EGR1, PIK3R5, CLIP3, GRB14, PARVB, DAB2IP, KDR, SNRPE, JAG1, RAET1E, JMJD6, CXCL10, ATXN10,
GPX3, TPRG1, DGKK, FZD9, TMEM212, MMAA, CDC73, PAGR1, POLR1D, ZNF335, GSK3B, WDFY2, ARMCX2, NKX6-1, ASPHD1, TREX2, ZNF48, CD2, FOXJ3, ZBTB26, ZBTB6, CLDN12, PABPN1L, HSCB, HAPLN4,
METTL23, POLR2D, NPDC1, BRD10, RAD51B, TAC4, RHBG, LECT2, THUMPD2, AP2A1, TSGA10IP, PTPRS, FHIP1B, CHERP, TACC1, KCNJ4, MAPRE2, MYPOP, FGFR1, DCUN1D1, PCDHA4, RING1, TSHZ2, OR5D3, CD2BP2,
ZFP62, CAPN3, AFAP1L2, SAMD8, TAF7L, FLNB, PPM1A, GLYATL3, CMTM5, MRPS25, RP1L1, ESF1, SOX3, ENPEP, RIN2, KIRREL1, KRT85, LINS1, NAA20, PPARD, SERPINA9, GRIN2D, B3GNT8, TRAF7, SPICP3,
KRTAP5-2, USP27X, SLCO1B1, CFAP161, TBCB, SFTPD, EDF1, ASB10, MAPK13, PPY, TIGAR, ISM1, RSRC1, LRRC4B, SLC25A44, IL12RB2, PTRH2, BTBD3, KCNH5, CAMK1G, FAM120C, PARPBP, TAF7, DMAP1, SMYD1,
CD8B2, FMOD, ORC4, P2RX5, MYO1A, TSHB, TPI1, KIFC1, RAB25, SSX2IP, TRIM33, ATP12A, NCCRP1, MOGAT1, VMA21, PRR11, IL6ST-DT, FAM13A, ISOC1, TOMM40L, TEX38, EBF1, S100Z, SEH1L, RREB1,
ASIC3, ADCY6, RFPL4B, CRBN, CAPN11, FBF1, PLSCR1, CIZ1, SLC16A9, NAP1L5, UNC13A, IFT38, EXOC1L, KRT23, ATP8B2, KCNH7, CDK2AP1, TMOD4, PDE6D, TCEAL8, ACP5, CATSPER1, PRDM5, CDK5RAP3, BGN,
RRP15, CX3CR1, FBLN7, CD48, TNNI1, DRG2, LRRC41, MAGEB2, CARHSP1, GFM1, FIBIN, NFATC4, RGS21, ARHGAP36, RNF40, CFAP119, TEX35, GLMN, CHRNB1, PRSS56, MRPS31, LHPP, SKIC8, ABLIM2, RAB34,
EPHB4, NDUFA13, EXOC8, YJEFN3, SPRTN, NECTIN3, TLR2, ADAM21, TESC, DTD2, FUS, ZFHX3, OR5M11, RPL7A, NDUFB3, GLT1D1, TMEM114, BORCS6, PLEKHM2, NARS2, OPTC, GNAI3, PCP4, MBOAT4, TTC7B,
LRIG1, RYR3, AMPH, SCRG1, B3GALT1, ADAMTS10, ARHGAP8, HS2ST1, SELENOF, RAPGEF1, MFSD8, PTPN12, SLC7A4, NR2C1, CASP14, LDHD, PPIC, RNF5, APOA2, CSF1, DYRK4, SCRT2, PZP, ZFHX2, EMC7,
SOX4, VSTM4, SIGLEC1, GTF2IRD1, HOXA3, FMO4, PDK2, NSRP1, OR2AJ1, FRMD3, VPREB1, TRMT44, NTNG2, DNAJC10, OR5T3, SMARCA1, SLC39A14, FRMD4B, FMNL1, CLASP1, AK1, KHNYN, CBLN3, CLEC4M, KCNH4,
STX4, COL6A3, KRT78, RUFY2, CHIC1, HSPA1L, OR5B12, DERL3, PPP1R16B, BAG2, STAC3, MID2, MMP14, TMUB1, REPS1, PCDHGA5, QTRT1, NTPCR, AMH, PSMB4, CYP4X1, NPR2, F7, CUL3, ZMYM6,
NPAS4, UCP2, OR4X2, TXLNG, CTXND1, SLC38A11, OR7A17, EFHB, CTCFL, OR56B2, NDUFA12, MSLN, LMCD1, AZIN2, NDUFS3, MASP2, TSSK6, SCARF1, OR2AP1, IRGM, BAIAP2L2, ZCCHC8, SMOX, ADCY5, UGT1A1,
GMEB2, MESP1, CGREF1, IGF1R, MASP1, UBXN2B, ZNF561, ABI3BP, TMEM63C, GRID2, UBE2R2, ITM2C, LTB4R2, S100A14, CCDC160, SKIC2, PHF19, ZNF711, TSTD1, TUBG1, RETREG3, POU3F2, LKAAEAR1, CEP170B, NCS1,
MIA3, BPNT1, LHFPL6, SYMPK, SH3BGRL, PRTN3, WDR83OS, AMOTL1, ANPEP, AGK, MRPS34, KRT15, MPP2, RNASET2, ITSN2, CFAP73, GPAT3, KLHL34, MMP16, DNAH7, SPAG6, EDN2, ZNF407, IL1RAPL1, COA4,
OR51S1, UCHL3, CCL4L2, GZMA, IL11, TMEM190, ATP2C1, ACD, COL25A1, SLC9A4, SHOX2, RABGEF1, TIMM8A, SLC52A3, CEP295, LY6G6F, PCNX4, DEFB4B, HOXC8, EPHB1, SAMD14, ATG4D, SMAP1, AUP1, ALDOC,
SGIP1, ZFPM1, PSMC4, RPP25L, CAMKK2, LMAN2, NPHS2, OR2A14, WAS, COLEC12, SMIM33, PMP22, TMEM35A, RUNDC1, KRT26, CLXN, THNSL1, RASSF9, SYSRN, P4HB, SSH2, NLRP3, OR10C1, OR7G2, MICAL3,
OR11A1, SPRY2, TMEM50B, RGS9BP, OLIG2, PBLD, CALM1, OR13C3, DORIP1, PLPPR3, PPME1, C2CD3, FOS, UBTF, ASTN1, BDH2, ALPP, POU2F2, LAG3, TRIML2, GGPS1, ARID4B, SHISA7, SLC5A6, ENO1,
PTPRA, MPPED2, KDM5B, CREG2, ZNF704, KIF2B, TEX46, ZNF286A, RTN4RL2, FOXQ1, ACTBL2, NRK, SLC12A5, ANKEF1, SETD4, PPP1R9B, ECEL1, DUOX1, GABRP, PCDHGA8, CSNK1E, TATDN2, CST9L, NANOS3, DGKA,
ENDOV, TMEM87B, H2AC4, SMCO3, NFATC2, POU2AF2, ILDR2, SLC19A1, RNF26, GPR68, RHBDL3, RSF1, PRDM11, FAM221A, SOX1, WNT6, DAAM2, RARRES2, MLXIPL, PRLHR, CCDC59, METTL25, TMC7, ATP2A1, FAM220A,
SMIM10L3, SUSD6, ETV2, SMIM14, UBE2K, WFDC1, GFI1B, BTG1, CCL22, B4GALT4, ECHDC2, RPE65, OSBPL5, ITGA2, PSMB9, KRT5, LYST, ZNF318, CLEC7A, ELP5, OR8K5, OR51Q1, LCE7A, MRPL49, FAU,
ATP1B2, DMTF1, IL22, ING3, ZC4H2, LRRC42, IFT25, PHF8, OR51B6, TIGIT, MMP24, PSD3, CLCA1, OR52R1, CDK8, THBD, AKAP17A, ZNF609, LHX9, DEFB129, SOX11, CYYR1, ADAM20, CEL, CRH,
RPS5, SLC25A12, EVA1B, CFAP74, CRISPLD1, ANO1, PGGT1B, MGAT4D, SPHKAP, RAMP3, TMEM94, CASTOR2, PTPRN, ASPDH, CDK1, MIA, ADCYAP1R1, LDHB, HSD17B13, KLHDC4, CDK2, MYF5, MAK16, PHF6, IAPP,
TNNC2, NPTX1, TNFAIP8L2-SCNM1, LYSMD1, SCN11A, CDH22, ERCC4, CDA, NOD2, TP53BP2, HPSE, GJD4, ERO1B, TRIM42, DEPDC7, STPG3, SMYD5, SLC2A9, CHRNA5, MUC5B, ARHGAP9, DDI2, IFT70B, DIO2, EDN1,
CATSPER4, HOXD11, MINDY2, MRPS15, RRAD, ARL6IP6, PRPF40A, CHST4, TOMM40, NUMA1, LRRC51, TXN2, MYLK2, NAA10, IER5, COL16A1, TBATA, ACVRL1, ARHGAP32, HELQ, MRPS18C, CCDC51, TMA7, DDX18, ICAM5,
TJAP1, SERPINB3, AMN, HSD3B7, PLA2G4C, NKRF, APEH, DCC, TSPAN10, SLC45A1, MECOM, FAM91A1, ARID1B, VMA22, DCTN4, SEPTIN1, SLC66A3, MYOC, LENG9, HTRA4, CHD9NB, PIN4, LHX3, PCSK1, LRRTM1,
ZNF236, USP50, RPL12, LRSAM1, TLE7, LHX6, S100A5, LHFPL3, LRRC10, LMAN1L, MTCL3, CCL28, B3GAT2, TRNT1, SLC12A6, TNNT1, COPS7B, GORASP1, TTC21A, TEFM, PLCB3, SLC25A20, FLT1, IGSF9B, NSMCE3,
COPS4, GMPPA, DNAI1, NCAPH, ANKLE2, CCR1, EMC10, GARIN5A, WNK4, PLCXD1, TCP11L1, CCDC185, NLRP1, SOX5, FOXP2, HUS1, NUTF2, DEDD, CRYBA1, DEFB107A, NUDT4, STUM, TMPRSS4, RGL2, RANGRF,
LRRC3B, BTRC, JAKMIP1, NDUFAF6, PEAR1, ATP6V0B, SERPING1, IER3, ADGRG5, CERCAM, VPREB3, ITPKC, CYBRD1, CHD3, CTHRC1, PRKAR2B, CHST13, MRPS23, EPN1, HTR2C, ANKRD13A, SCEL, TBL1XR1, HAS3, TMCC2,
TLE3, TAGLN3, TSC2, NTHL1, GPR17, TMEM170A, FSCB, PLAUR, AGO3, ZNF438, NDUFAF5, TAC1, XAB2, SCNN1B, MCHR1, DRD3, BEX4, ZNF76, MGAM2, RAB43, OR5K4, AGBL4, PDZD8, NMUR1, TEX44,
STING1, UFC1, MLYCD, EMB, RALGDS, VDAC2, BLOC1S2, GRIFIN, LIMK1, NEUROD4, ALPK2, COLQ, DPPA5, GSR, TMEM213, STXBP5L, PCYOX1L, CAVIN1, EIF3I, TMEM234, YJU2B, B4GALNT1, PLEKHB1, CHST10, AIRE,
SEC11C, TREM2, NR1H3, ACP2, TRIM41, IKZF2, PLIN1, DUSP29, OR52N5, KY, SMOC1, TGM6, TTC4, IL17RD, USP22, NOA1, POLR2B, AHRR, NAPSA, MINDY4, MS4A4E, ITGA3, SKA2, ASCL1, TMEM106C,
GLI1, NDUFS5, STK10, SCAF11, MIS12, ZFAND3, CCDC167, BIN2, OR5D18, DIDO1, ACAP1, H1-2, GIT2, OR4K2, SLC38A8, RGL3, CYBA, NLRP12, PTN, SNU13, NCAM2, ADAMTSL4, RAB33A, HRCT1, RBBP8,
COMTD1, DNAJC8, CCDC124, KCNC3, PINX1, OR9K2, FKBP2, IAH1, EID1, RILPL2, NXPH2, UCK1, TOX4, IP6K3, MPHOSPH10, PLA2G2E, EXOC6B, PRPF31, TFPT, SMAD3, SC5D, GOLGA8G, SHROOM4, ATP5MC2, HDAC8,
MAX, PLEKHG6, ACTR10, ABHD16B, SLC68A1, BAIAP2, CDADC1, ASB16, TAF6L, GPX2, MSS51, PRSS33, TSPAN32, UQCRH, RNF11, MPHOSPH8, SPTBN5, DHDDS, CIB2, GRHL1, PLVAP, TMT1B, IL10, SLC35F2, EMILIN2,
RBM17, SIX2, SCP2D1, TRIM8, ARHGEF15, COPB1, SEMA5B, GUSB, C1QA, ATP5MGL, SMARCD1, AP2A2, MANF, MMGT1, LDLRAD4, SEMA3G, TNFRSF21, CHRNA4, IRX5, DCAF10, CS, AADACL4, RIMBP2, SEMA6C, ADORA1,
MEGF8, CCL3, SF1, HOXA9, METTL17, CDK13, QRICH2, HMGCR, KNG1, PRICKLE1, AUH, TPM1, TRIM69, UGT3A2, SNRPD3, ARHGEF28, CCDC196, WASL-DT, ACTA1, IDO2, FAM184B, SCAMP4, ITGA2B, KAZN, ABLIM3,
PDLIM5, SPART, IARS1, LRRC18, COMMD2, ZGLP1, CCDC8, VPS26C, LSR, NME2, S100A4, LRRN4, ZNF160, FKBPL, APH1B, AP1S3, ITGAE, CHRM3, AMDHD1, GATA1, ODAPH, CATSPERT, CNDP1, ATAD2B, FBLIM1,
PABPC1L, MYL12A, IL38, NLRP6, YIPF3, CCDC12, ITGA5, METTL1, EEF1AKMT3, SPTLC3, IDUA, FUCA1, SNX12, GHSR, AHSP, DPEP1, RGS3, CDK5RAP2, TBXA2R, APOC3, PLP2, SLC26A6, CABP5, CA10, GPRC5A,
LAMA4, METRNL, GLTP, PAQR5, AP1G2, OR5V1, CASP1, EMC4, L1CAM, ZSWIM9, MAFB, NINJ1, ERICH6B, NPRL3, COX5B, FCN1, SH2D3C, GRAPL, QPCT, HMOX2, SLC9A1, BAIAP3, PCSK4, MORF4L1, FKBP1B,
CA3, ZFTA, HSD17B4, HDAC7, BECN2, TRIM46, EIF3E, NDUFA9, NRXN1, ASCC2, ASB7, CLEC9A, ABCC12, HAS2, SP4, PTBP2, SUCO, SLC8A2, CYGB, HSF2BP, RAB39B, FBXL4, CCL8, TTR, CEPT1,
DRAM2, OR52I1, DRC11, PCDH17, TRIR, NUP50, PSMB10, PPP3R2, TEDDM1, PLEK2, CPA1, PIM2, PRSS36, STXBP6, EVC2, SHBG, AASDH, IPO13, SLC6A7, POLA2, SLC17A4, TRPC5, OGFRL1, OSTM1, YWHAG,
BCL6B, NR2E1, MEX3A, ORC5, SLC5A11, DVL3, GOPC, INPP5A, BRD7, EEIG1, SEPSECS, SMIM44, CSNK2A2, ZBBX, AIRIM, EIF6, OR1Q1, PIGC, AP3M1, OR9A2, CKS1B, RBMXL3, COX4I2, PHETA1, CHAMP1,
ATG4B, PDE6H, CYP2A7, GNL2, NFE2L3, OTOA, UBE2L5, GLMP, EGLN3, HOMER1, CLNS1A, PHKG2, ASF1A, CATSPER3, UACA, ZCCHC17, CCND1, BMP1, PDE3A, PDCD4, SOX14, TEX55, MNDA, MRPL15, RNF133,
GIMAP5, EGFR, NDE1, MARF1, ATP1A4, FOXP3, OR2W3, ORAI1, GRK3, LRP2, PFDN1, ARSK, SNAP29, SLC3A1, RAB13, CCDC54, HSDL2, MYRFL, HECA, SYT1, CIART, GUK1, PM20D2, KRT16, POLR2C,
FAM81A, MED22, CEP41, HNRNPLL, DNAJB7, STX1B, MS4A1, GABARAPL1, TUBB4B, L3MBTL1, GRAMD1B, THRSP, PCSK5, CPVL, MRPL44, WDFY1, HEYL, PLOD3, HCFC1R1, FANCC, SKOR2, TRAIP, LAP3, DEF6, SP140,
SLC16A8, TTC27, TCAF1, LYPD5, DDAH2, CA14, RBMS3, FCMR, DOCK3, ACOT4, LEMD3, HID1, KIF13A, ZNF12, SPATA31H1, FZD7, PKD1, PMPCB, KRT17, GNB5, GABRA3, AADACL3, PALMD, UMODL1, ZNHIT6,
LRRC4, NQO2, INSL6, YWHAZ, CACNA1C, TLL2, C1QTNF4, APEX2, ALG14, SIX4, NHSL3, ABCA1, HCN3, COASY, CNNM1, LSM11, FKBP14, FCGRT, JRKL, OLFM4, DDR1, GGCT, TIRAP, PON2, VCPKMT,
MUC4, GYS1, CENATAC, SMIM29, SGCA, AQP9, SLCO3A1, TMX4, SLCO4C1, HOMER3, FAM13C, SSTR4, ATP2C2, ERC2, OR10A2, OR4C45, FBXO6, SPIRE2, TMEM132C, AKAP14, RBP4, ZIC5, NUDCD3, GINS1, ABHD14B,
THBS3, SVOP, PAX9, TM4SF1, RPL19, UBXN1, KCNN2, KBTBD4, DCTN6, SCN2B, NELFE, PALM3, CHADL, FDXACB1, LRRC69, FOXA2, ERMAP, FRMPD3, PLXNA2, SLC27A1, KANSL1, NYAP1, TATDN3, POU2F3, CFAP70,
HOXC12, ABCA2, ALCAM, ELAVL2, PBX2, PGM2, PRR14L, TTLL4, NCBP2, NCBP2AS2, ZNF892, GPM6A, LMOD2, NIPBL, HYCC2, ENO4, DEPTOR, AK4, TMEM45B, LMAN2L, EME2, GGT6, AKT1, DCSTAMP, WNT8B,
HDAC1, DCAF5, TPM2, GSX2, KAT2A, SLC2A6, NOTCH2, RELN, NKIRAS2, RAB18, HBE1, GTSF1L, CXCL13, LINGO1, PTPN23, GRM3, CYP2S1, KRIT1, ANKIB1, KLF5, OLFML2B, KCNN3, SLC38A4, RGS18, BCS1L,
NPB, OR10W1, C4BPA, GPR33, LRRC3, JPT2, AAMP, TRIM11, CCDC71L, MZF1, ST3GAL6, BEND3, ARHGEF37, KIF11, TAOK2, TIPE2, HNRNPU, BTC, CCN6, IGFALS, SYNJ2BP, DCBLD1, PTX3, SLC6A2, BBS12,
PTGIR, CPE, CCT5, ATPSCKMT, CPT1B, PCNP, PIH1D1, FXYD2, AGAP2, NPTN, PTBP1, RIC8A, DGKE, GABPA, MED28, SAC3D1, HRNR, SART3, EBI3, PALB2, NHERF4, SDCBP, FBXW10, IZUMO3, HEY1,
CCDC80, ROM1, TMEM177, IGFN1, ALDH3A1, ZC3H10, CCDC146, FAM185A, RHOJ, SPEM2, PPP2R1A, TAPBPL, RASSF6, SPINK9, FBXO38, FBXO16, GDPD5, TBC1D5, TLCD5, ICOSLG, PPP1CB, CNKSR1, HNRNPL, CPED1, HCLS1,
ZC2HC1C, ATOSB, CABP2, POU2F1, TP53RK, AGPAT3, ACVR1B, PPP1R16A, ANKRD27, DSG1, CRAT, USP36, PRDM12, ACTL7B, IGFLR1, ANKRD13C, CA2, ACMSD, SLFNL1, WASF2, GPSM1, CLDN19, PITX2, RSPH1, CHCHD5,
SPTBN2, DZIP1, SCN1B, GATD1, RRAGA, ABHD6, SEC22B, KLF6, POSTN, SLC4A11, TTC14, NUP85, ANO3, COQ8A, RIPPLY3, AZGP1, UBE2E3, CSNK1D, CXCR3, CRYGA, PPP1R14B, CPA4, HNRNPM, PINLYP, CLDN8,
TAS2R3, EIF2S3B, CAMK2N1, VTA1, KIRREL2, FOXM1, RHNO1, CD52, PPP1R36, DUOXA2, PADI2, ITIH1, LGALS7B, SRFBP1, FSHR, OSBPL8, OR13A1, HES3, CCDC33, HOOK2, DDOST, BTG4, NPHP3, GOLGA4, CCDC61,
ADAM17, ZNF385C, MCAM, CLCN7, SULT1E1, KCNS1, SLC25A40, DDIT4, CPTP, RPUSD2, INTS11, WDR73, TEX26, ABCA5, VDR, OR2T5, PDGFC, TMEM141, INTS3, PLEKHM3, CLIP2, UBAP2L, MAP4K2, TRIM15, FBXL2,
G0S2, SPX, GIPC1, SMC4, FLT3LG, CORO7-PAM16, SMIM24, ALG10B, MTMR11, MRM2, P2RY4, TSC1, FGF17, POPDC1, ARMC7, RPP14, HTD2, SAP30BP, RECQL5, ARHGAP1, PGLYRP2, TXNDC15, CHRNA10, TERF2IP, KARS1,
BET1L, TRIM47, ROCK1, CD163, DNAJC13, SPTBN1, ZNF791, PADI1, PA2G4, KCNK15, ZNF212, OR1M1, KCNQ4, DYNC1H1, CSRP1, TAS2R42, DMRT1, NAPRT, KIAA0319L, NCDN, DENND1B, CDKN2B, EGFL7, BAZ2A, CSK,
OR6N2, IGIP, TMEM235, MOCOS, PRKAG1, RPL8, LMTK3, ZNF831, MPG, HIVEP1, TSPAN33, DBNDD1, SLC15A1, MACROH2A2, PRAM1, ZNF280D, PIP5K1A, TEX19, TRABD2B, SH3D19, INSRR, SORD, TTPAL, NPY, TSEN15,
TTC6, SPAAR, FXYD3, ZWINT, COL4A6, FBLN2, TARS1, COLGALT2, WIPF3, FTH1, TGFB3, SAP30, NAP1L2, IL11RA, RAB4A-AS1, MOGAT2, ARHGEF7, BSX, ZFAND1, GLUL, PTK6, WSB1, HEATR5A, MYCBP2, VPS13B,
HAUS5, PTH2, KCNE2, INKA2, CNTN6, DTYMK, RGS8, LGI3, SLPI, SLAMF6, OR52B2, MED27, POLR1B, NFKBIA, ELP6, ARHGAP40, MERTK, BUB1B-PAK6, SF3A3, PLSCR4, RASSF8, OTX2, PRRC2C, SYN3, TNS4,
DLL3, DNAJC4, TMBIM1, ZMAT3, FBXO24, DIPK1B, POP7, TRMT11, WDR83, HSPB7, RPL29, RPL35, YAE1, TET3, ASB1, CTPS2, TERB1, SCGB1A1, HIPK4, PRKAG2, PABPC5, GLIPR1L1, LRP8, HDDC2, PSAT1,
SUPT5H, CLEC4D, FBXW11, TMED4, UPF2, INTU, ARF3, NELFB, C1QTNF3, FXYD4, DDX47, SLC25A38, FRMD7, TIAL1, MCM5, SIRAL1, EIF3F, CARD6, NAXD, ENTPD4, ALDH3B2, ETS1, LRRC52, EIF4A3, LTB,
MEIS2, COX7A1, OR8H3, TTC16, PTRH1, MS4A8, TSPAN3, OR5H15, P4HA3, SIVA1, EPHA5, MYO1F, RNF183, ADARB2, HUNK, NDUFB11, FAR2, CLEC1B, COMMD10, NALF1, PRR32, TTYH2, PGAP3, CYP17A1, GSDMA,
RSU1, GNG3, MYOD1, MBD4, GBP4, DEFB131B, POLR2F, GATAD2B, ZYX, SLC1A4, COG1, TTLL8, FOXD4, TRIML1, TEX51, XPO4, ADPRHL1, CMKLR1, CSNK2B, MYF6, VAV3, NOVA2, ATP6AP1, SKI, OXNAD1,
MTMR2, WASL, FEZ2, MPHOSPH6, IFFO1, RENBP, HLF, KCTD13, ZNF185, CLDN20, CDC34, TLR9, AP1M2, GRPEL2, COL1A1, RBFOX1, TIMM10B, XPC, DPYSL2, PNMA2, PRRX1, ATP5ME, PNO1, PCYOX1, AK9,
ACRBP, CREBL2, CA13, ETNK2, PRKD2, RPS6KA2, LY6G5C, GMNN, CCDC150, EQTN, ESRRA, COLEC11, IFNB1, DDHD1, NFE2L1, EZR, SLCO4A1, PSMD10, MEAF6, LRRC58, AMHR2, DYNC1LI2, DCAF8L1, GARIN5B, CDKN2A,
MX1, LRRC15, TRIM3, AGGF1, SOST, FCF1, AREL1, PRPF38A, SLC34A2, TBC1D22A, LEP, KCNG1, APOF, GOLGA7, TNIK, RCL1, SMIM46, ASB17, MED24, H2AJ, SOBP, CCDC27, LMX1B, SYNDIG1, PEBP4,
ROS1, ARHGAP28, OR4C46, MDH1B, FASTKD2, RFPL4AL1, PARD6B, CEP126, TMC1, MYL12B, CHTF18, PHLDA2, BOLL, IMP4, SYT12, ERVFRD-1, GNB3, SLITRK1, PHOSPHO1, PLEKHF1, SELENOT, PLD5, GFUS, SYT17, ABCG5
